Compound: PD227689
Species: Homo sapiens
Database: Probes & Drugs

Targets (5):
- GAA (alpha glucosidase): biochemical pActivity 4.7
- HSD17B10 (hydroxysteroid 17-beta dehydrogenase 10): biochemical pActivity 4.6
- KDM4E (lysine demethylase 4E): biochemical pActivity 4.65
- NPC1 (NPC intracellular cholesterol transporter 1): biochemical pActivity 6.15
- RORC (RAR related orphan receptor C): biochemical pActivity 4.6
